microRNA set: AGGUAUU
Species: Homo sapiens
Database: miEAA, miRBase Seed family mature

microRNAs (1):
- hsa-miR-4678
